# regulation of lamellipodium assembly (GO:0010591)

Organism: Drosophila melanogaster
Source: FlyEnrichr library GO Biological Process 2018
Set type: genes annotated to a Gene Ontology biological process

Genes (17):
- Abl (Abl tyrosine kinase)
- aPKC (atypical protein kinase C)
- Arp3 (Actin-related protein 3)
- Cdc42 (Cell division cycle 42)
- cpa (capping protein alpha)
- cpb (capping protein beta)
- ena (enabled)
- hep (hemipterous)
- HSPC300 (Haematopoietic stem/progenitor cell protein 300)
- par-6 (par-6)
- psidin (phagocyte signaling impaired)
- Rac1 (Rac1)
- SCAR (SCAR)
- ssh (slingshot)
- Tm1 (Tropomyosin 1)
- tsr (twinstar)
- twf (twinfilin)
